# CASZ1 (castor zinc finger 1)

Organism: Homo sapiens
Source: ChEA3 tissue library, fibroblast
Content: genes co-expressed with the factor in samples of this tissue

Co-expressed genes (300):
RP11-334E6.2, CD226, KLHL30, ERBB3, BTBD7P1, MARVELD3, SPATA4, TIMM50, FBXL17, RSKR, LRRC4C, CACNA1A, EFR3B, STRIP2, FAM184B, LYPD4, SULT1A1, HNRNPA1P40, TNFRSF25, DCUN1D3, PPM1N, CTD-2299E8.1, RP5-994D16.11, BCDIN3D, ITPRIPL1,
CACNA1E, C16orf54, AMER3, LANCL3, ARID3A, SDC3, ZNF268, KIAA1210, RNF122, SHROOM1, CNKSR2, U2AF1L4, LRRC37A, TRIM72, MTHFD2P1, ZNF280B, RP11-44M6.3, DNASE1, SLITRK4, ZNF578, LLNLF-187D8.1, MIX23, DPP6, SPATA17, MYOG,
SLC35F1, PRCP, NOG, HTATSF1P1, ZNF397, PLD5, AC000367.1, STK31, CFAP157, PDE11A, MIA2, RP11-113I24.1, PCDH17, RSRC1, IL5RA, RAB12, HOMER2, STAG2, ADNP, RP11-503N18.5, GRM3, METTL16, FCGR2A, EMX2, CCNL1,
HDHD3, GRIN2A, ZDHHC15, LIPH, PER2, MOGAT3, GDPGP1, SCUBE1, CADPS, UBTFL9, RP11-93O17.2, CYCSP35, GJD2, LTB4R, CADM2, FMR1, USF1, STK33P1, ARHGEF26, HMGN1P14, SPINT2, FADS3, PPIL6, TRIM41, TTC39C,
FILIP1, SSH1, RP3-455H14.1, TOX4, ZC2HC1C, EEF1A1P31, HNRNPA1P54, TNFRSF13C, PAX1, FGF12, GPR35, ZBTB20, RP11-451G4.2, BAP1, RGS9, SLITRK1, FGF18, COMMD4, SLC26A4, PCDHB1, KCNJ3, HAUS5, RBFOX3, ELAVL4, RP11-43P5.1,
RP11-480O10.2, PGBD4, ZSWIM1, ADH6, GPR85, CELF4, RP1-34L19.1, PTGIR, LMO3, RBM22P2, ELAVL3, PIGX, FAM110B, GPLD1, FGF8, RHD, TIPE1, ZNF652, KXD1, FAM124A, MPZL3, PCNX2, ZNF333, ZNF70, MRPS23,
OR7E126P, RP11-38O23.4, HIF3A, KCNMB1, KHDRBS2, ZNF320, EYA1, BCORP1, POU2F3, CCR4, C10orf67, SYT14, SFI1, VAMP2, ONECUT2, TRPM4, SHOX, XKR4, TIAL1, MDGA2, PPARA, SLC25A48, KAT8, RPS3AP46, PTAFR,
BPNT1, RHOXF2B, PHF24, PCDH9, ANKRD13D, KLLN, CNR2, CT55, RP4-569D19.5, DAW1, RAD52, SUZ12P1, ZNF527, ACSF3, RP11-473P24.2, SLC3A1, LGI1, CDKL1, DENND4A, MS4A2, BTBD9, SCN2B, ZNF66, ZNF100, CSMD1,
NOX4, HNRNPA1P53, FFAR2, SEC63P2, MS4A10, NPY1R, B3GNT7, NKX3-1, NOCT, MYADML, KSR2, PRRT2, GABBR2, STARD9, RRN3P3, ZNF778, CD3G, PAK3, SRCIN1, SERAC1, PDGFA, CRPPA, ZNF546, GCNT3, CEP152,
DAAM1, ZNG1E, DRD2, RNASEH2B, MON1B, GPATCH2, GPR83, EFCAB11, AC091493.1, ABCD4, ERCC4, MACC1, LDB3, BIRC3, DOK2, HNRNPKP5, ZYG11A, EMP2, ZNF26, DR1, SLC29A4, CCNC, ANO5, CTD-2013N17.1, THRB,
RP11-820K3.2, NOL4, ZNF414, RPSAP48, SCYL3, PDZD7, RP11-111M22.2, CCDC180, HINT3, SKIDA1, MAFF, UBTFL11, SLITRK5, RAB2B, CACNA1D, SAMD12, ZNF570, KCNJ15, RIPOR2, KBTBD7, KLHL33, GCM1, WNT3, SRSF4, B4GALT1,
MORC2, RP11-160C18.2, TTLL5, RP11-154D6.2, NPAS3, FAM234B, SNRPGP10, SP110, UBBP3, SLC17A8, MIR1915HG, RND2, EGLN3, MAGEE2, CTD-2062F14.2, PIAS2, AP3B2, KLHL34, LPIN3, LA16C-3G11.7, KANK1, COL19A1, ITGAX, RPGRIP1, AC083899.1
